Organism: Arabidopsis thaliana
Source: Gene Ontology annotations
Aspect: molecular function
Evidence codes: IDA direct assay; IEA electronic annotation; TAS traceable author statement

Genes annotated directly (2):
- AT5G11720 (Glycosyl hydrolases family 31 protein): enables, IEA
- GCS1 (glucosidase 1): enables, IDA PMID:11901167; TAS PMID:11901167

GO term: alpha-1,4-glucosidase activity
Catalysis of the hydrolysis of terminal, non-reducing alpha-(1->4)-linked alpha-D-glucose residues with release of alpha-D-glucose.
Identifier: GO:0004558
Parent terms: is a alpha-glucosidase activity
